r10 part of the vestibular column
Mus musculus (genes given as human orthologs), Harmonizome dataset Allen Brain Atlas Adult Mouse Brain Tissue Gene Expression Profiles

Set type: tissue
Association: gene-tissue associations by differential expression of gene across tissues
Measurement: gene expression by in situ hybridization

High expression (1014):
STK4, IL36B, WFDC9, ZBTB49, H2AZ1, CHID1, CD177, STAT5A, TC2N, PGLYRP1, PIGQ, PFKFB3, SUOX, C7orf25, RPL4, POLG2, CHMP2B, NFAM1, SPZ1, GCC2, PTPN7, HOXA5, MRTO4, CA13, ITGBL1,
CYP2R1, SPMIP3, ARK2N, UBAC1, PGS1, FLVCR2, EXOC3, IWS1, TIMM9, PTPRCAP, TIMM17A, SHLD2, HEXA, ATP9A, TOPORS, UBL4A, EFCAB14, GPR21, URGCP, PNLIPRP1, H2AJ, SACK1A, CBX1, SNRPA1, MSH4,
HSD17B1, SARS1, TEN1, ABCA5, HOXB5, INTU, SHROOM2, IQSEC3, TNFSF13B, TOR1AIP1, SVOPL, TAF2, PSMD7, LEPROTL1, SLC45A4, ZC3H8, PDCD10, DLX3, ACOXL, VAX2, USP25, SLC25A10, UBA1, TMIE, GRIK4,
WDR41, DIS3L, TCAF2, EPHA10, AKR1C4, ACSF3, GUCD1, SMIM24, SLC7A1, KIAA2013, F2RL2, STK39, CHRNB1, MORC4, PCSK4, SLC23A2, KANSL3, MRM1, GAS2, GFUS, MATCAP1, CTSK, HARS2, LIAT1, ARHGAP30,
OSBPL9, HOXC9, ROBO4, NEK4, THUMPD2, GKN1, ACBD6, RHPN2, PDHA1, MRRF, ADAP2, TTC24, TMEM171, SPATA20, MYRFL, RHOD, AK3, RILP, UBAP1, IGFBP3, VWA5B2, ACOX2, VEGFA, TRPC7, TRIM60,
ARL9, DDX46, CTSB, UBXN7, ERICH6B, OAS1, TRMT2B, FZR1, TAS2R41, TRIM2, MICU3, RPL7A, C12orf71, MISP, TMEM168, UCK2, GULP1, MEIS3, CHMP4C, SLC9A1, CENPK, PCNX1, ZNF354C, ERMAP, HSP90AB1,
IDO1, FBXW2, IFT88, TSPYL4, IVD, ARHGAP9, TAF1B, ADAMTS5, MRPS6, PCDHB11, SPIDR, HSPB6, RPL6, ABCC1, GYPC, TCAP, LKAAEAR1, USP36, NEURL3, TBCB, SYNE4, LPAR6, ARID5B, PIK3R6, STK35,
ZKSCAN2, ZNF438, MUM1, ZNF729, DDA1, MMP8, PTGFR, VLDLR, CLEC12A, ASCC3, OR52J3, UPP1, MAP2, ATP6V1G1, PAIP2, KCTD5, CHD4, GEN1, TMED5, TEX9, PPP2R1A, DHRS4, VPREB3, TOMM40, DNAJC18,
KIF24, LYG1, FBLN2, RUVBL1, TAF4B, P4HTM, USH1C, NAP1L2, HOXA3, HABP4, PLIN2, NR1D2, RAB10, OARD1, MAP7D1, BCLAF1, MTUS2, USP31, FBXO31, SUCLG1, C1orf116, GMEB2, CARD19, KYAT3, CFAP300,
SP6, DOK1, ZBTB37, WWC2, HAUS7, SESN2, NDOR1, GSTO1, SLC27A2, SART1, MAPRE3, GSTCD, KIAA0825, SLC34A1, TBC1D16, TRIM31, EYA3, CEP57, SP110, ATXN2, APOA4, SLC7A13, CAPG, ITFG1, CCDC158,
OSGEPL1, EYA4, C16orf95, NDUFA12, SCX, RAB9B, PSCA, TSACC, BTRC, COA8, TMC7, HTR2C, PLA2G12A, TNNI2, LYSMD2, TRNAU1AP, GABPB1, FZD4, NRF1, GPANK1, ACTR10, RMDN3, TSC1, WDR91, TSG101,
UBQLN1, B2M, ACAT1, KRT5, ZFTRAF1, POLM, ENTPD5, MBD3L1, NFKB1, BEST2, CNTD1, FBXW9, ABCA3, MARCHF3, GDI2, PRSS35, SSRP1, AGTPBP1, BAX, PSME2, NUP107, SLC13A3, JPT2, DUSP28, SERTAD3,
KL, ZBTB4, STK36, CDH26, TKFC, HOXC4, PIPOX, DCAF4, UBA7, MRPL43, AHCYL1, ADAMTS6, MGAT5B, MED28, HP, HGS, KCNK5, ZKSCAN1, CCDC82, SEC24C, TLE6, TRPC5, PAPOLB, SLC39A4, H2BC18,
SYNJ1, DNMBP, EYA1, FBXO28, KIAA0930, TCP11X2, EBNA1BP2, NDUFA8, SCARA5, PATL2, OR13D1, SLC12A9, PGPEP1, PROX2, SCG3, ENTPD7, PRR32, ASXL2, ARPC5L, RNF157, DKC1, ZNHIT6, THNSL1, CNNM3, SDCBP2,
TBX6, CHRNE, LAMB1, BGN, HERPUD1, PLIN4, PWWP3B, GLMP, SLC47A1, CLDN17, RUNX3, PI4K2A, SPATC1L, SMIM3, BRCC3, SVEP1, LRRC8E, CACUL1, ZNF398, TRAM1L1, ATP1A4, RHBDF2, AGPAT2, PPIL1, ABCB8,
CLEC1A, TRAF2, SCRN2, SUPT16H, SCFD2, FLVCR1, ELMO3, COPS7A, VPS72, GLUD1, CLDN18, YIF1A, FOXI2, AK8, VDAC1, CCDC120, HOXB1, PDLIM7, DNAJC9, TMED6, TXLNA, ASAH1, HOXB6, BAZ1B, SLC27A1,
PKD1L3, UQCC6, TNRC18, GHITM, PHAX, KIF5A, RALGPS1, GLOD5, WDR35, SAMD8, CARNS1, HPD, DNAAF9, F11R, SHC4, COX18, RNF103, PHOX2B, PCDHB15, PIP4P2, MLXIP, NDUFB7, PCYOX1L, INO80C, PRPF6,
FIZ1, TROAP, ETV4, CCDC87, CHGA, ADSS1, SCTR, SALL3, TFPT, NDUFS1, PRSS42P, ARL13B, PDS5B, FASTKD3, EIF1AY, MIGA1, ALDH7A1, SPOUT1, SMS, TSHZ1, PRRG3, HERC6, LMO4, E2F4, SPNS3,
BBC3, CLASP2, NSUN6, INPP5B, ETV3, CEP70, PAX1, PRIM1, HDAC2, TLCD3A, NDUFA6, ZCCHC7, KCNA7, OIT3, CAVIN4, CD82, TMEM11, BTG4, IL33, CLDND1, PLA2G5, DSTN, CDCA5, HUS1, PKN3,
ZNF251, GAL3ST4, ECE1, KICS2, CALML4, TNFSF12, IMPG2, TATDN2, CAMTA1, SPTA1, TASL, AKAP3, PSMD4, MOV10L1, EPHA2, KRT81, ARHGEF7, ATP6V0D2, SLC43A1, DNAJB12, SLC25A35, RGN, EIF1AX, FN1, AVPR2,
VSIG10L, XKR8, GZMK, APOE, LASP1, DNAH7, MAFG, NRM, CEP68, TBC1D5, C18orf32, FAM170A, COPS7B, ACHE, CCL11, ILRUN, GP2, TEX12, SEPTIN10, CBLIF, ABCG1, LYZL6, SLC25A16, MGRN1, FAM120A,
NPPC, KMT5A, SQSTM1, PSMD1, PHLPP1, TRAK1, PHGDH, ADH1C, HOXA2, DNAI2, FBXL17, EIF2S3, TSSK2, AZI2, ZAN, PRKCQ, C5AR2, ARHGAP45, IL12RB2, LSM6, ZC3H12A, FOLR1, FAM76B, NLRP10, TBL3,
HORMAD2, TMEM165, ARHGAP35, AMOTL2, GLP2R, FEN1, TBC1D10A, CFAP263, MCMDC2, SCOC, TMEM181, HEG1, BIVM, ZNF518B, NXPE2, DVL2, TIMM8B, SOX14, INTS1, ZBTB40, PTGIR, P4HB, BCAS2, TCEANC2, ETV2,
ELAVL1, PIP4P1, LRRC34, CIB4, CDC16, ART5, ZNF516, EIF2S2, GPER1, ENTPD3, CCDC14, SKIDA1, OIP5, EXOC3L2, AVIL, RAB2B, DHX57, SEC31B, CCHCR1, ASAP2, LINGO4, ITPRIPL1, LOC100130301, ANKRD13C, TRDMT1,
SIRT2, COQ10A, PFKFB1, ARHGAP10, FOXP3, DCAF12L2, RAB11B, SPOCK1, C1orf216, BST1, UQCRFS1, TXN, LGMN, FAAP20, CCL22, F2RL3, OR1L8, PSMB7, ATP1B3, DPP9, BCAR3, CHCHD4, MXRA8, MAPK13, EML4,
STOML2, USP49, C14orf39, ADTRP, FAN1, NABP1, CHP2, KCNQ1, BARX1, ALDOA, LMNA, TICAM2, NGDN, STRA6, CDC42BPG, PAX8, MIDEAS, TEAD1, CRAMP1, LGALS3BP, VPS37A, VAMP7, TOM1L2, CLPTM1, PLD5,
KMT2B, CHLSN, SLC39A9, OOSP2, SMTNL2, YJU2B, TMEM242, SAMD4A, DRC5, OR51T1, FGF12, EBF1, IKBIP, ALMS1, C9orf85, ADGRG4, SNX3, ERBB3, LEPROT, MAP7D2, ACADL, PIK3C2B, SPMIP10, CCT6A, ARMC6,
DESI2, ANKRD60, PMPCA, OR4K2, ULK4, NUP210L, MNMIP1, KPNA1, IQCH, ZBTB26, RDH12, CDK10, CYP2C18, SVIP, DMAP1, TBX10, SEC16B, TSTD2, SLC9A4, RBMX, EIF3E, TPP2, DHX38, PARD6B, TANGO2,
TSPAN3, ACSS2, MPND, POLR3GL, BLOC1S1, WDR36, ANAPC1, PDP2, GNS, SGO1, KRTAP13-2, CHRNA9, RASA1, SFMBT2, TMEM35A, EP300, RNFT1, RNF4, EDDM3B, RPS4Y1, UNK, NUCB1, ZSWIM7, SLC25A33, PTRH1,
PLAT, UTRN, COL9A3, PSENEN, HYLS1, LAPTM4B, THAP7, FAP, ASPRV1, ATP6V1C1, SLC12A2, SERTAD4, CIMIP2B, MR1, KIF2A, REM2, MMRN2, CDX2, BEGAIN, TULP3, UACA, NFASC, PPA2, TBC1D10B, MIER3,
IFT46, PLAA, LZTS2, GIGYF1, SOX13, SLC29A3, TMOD1, RHBDF1, RNF126, POGLUT1, APEX1, TAS1R3, AP2A2, ALKBH6, STK11, ZBTB39, ELOVL4, GPR45, RCAN2, AGRP, MMP25, ZNF639, MYO1D, ADAM28, ACSL6,
RPS19BP1, RNASEH2A, OPA1, HEATR6, PPHLN1, FAM111A, SLC16A11, ENPEP, SUGCT, MMUT, WASF2, MPZL3, MPP1, TMEM205, DRG1, MLLT6, RAD51, BMX, TSEN2, RUFY2, CFAP251, MTA3, TBX20, NXPE4, HOXB4,
EZH2, TEX55, CHD6, ZC3H6, ECSIT, RNASE11, TRIM63, GSTM5, NFE2, TM4SF4, TMT1A, RSPH14, PAN2, KIF2B, SLC29A4, HHIPL1, LIPE, SRGAP2, ARL1, HIGD1B, RGL2, MAPK3, MLLT1, ATP13A2, SPATA22,
ISX, TOM1L1, GAB3, PICK1, ACP1, MLLT11, SRSF10, LOC100652824, PARN, HADH, PXMP4, TMEM218, XPOT, DDX4, ARF4, KANSL1L, ZNF750, MSH6, AP3B1, C16orf90, PRMT9, RAB38, ADAMTSL3, KRTDAP, TAFA4,
EPB41L1, CD9, GNMT, CYS1, CUTC, MEOX1, SPATA4, C3orf62, TRIM56, XPO5, MRI1, GPR87, CCR1, CCDC121, MAB21L2, LCN6, MRPL40, EIF4A2, BDKRB2, PCDH9, TXNRD3, MMP14, PBK, CABCOCO1, ACSM4,
AGAP3, FLI1, B3GALNT2, GABRG3, ZMYND19, CENPU, ALG1, PSMA6, MIEF1, RAB22A, HSD17B7, CPN2, BSG, SOD3, MSX1, OLFML1, RASAL3, ZNF454, STYK1, TAOK3, CRB2, ZNF879, TMEM248, CHRDL1, SDR42E1,
POC5, PLK1, RETREG3, TMEM68, HAPLN1, ANGPTL7, GLYAT, RBM48, TRIM6-TRIM34, SYNGR4, KAZALD1, ADCY4, PAWR, NAT9, H2BC7, KLHL14, OR51A7, SPPL3, HOXD3, OSBPL1A, TUBGCP4, ACTR1A, VWA8, FASTKD1, HEYL,
HSDL1, FMOD, MS4A7, NRTN, FOXR2, BMPR1B, YIPF6, C1R, KLF4, ELAVL3, OLIG2, METAP2, DDX42, GPR37L1, POU2AF2, SHCBP1, TMC4, ZNF513, P3H4, KRT35, GPCPD1, MARCHF8, ITGB6, BAZ2A, WHRN,
HIP1, ITIH2, CLTRN, PREX2, DLC1, NSMCE1, DNTTIP2, EMID1, LOC100132146, DNAJA2, DPF2, C6orf136, TIGD3, CEP57L1, TAAR9, H2BC10, CXCL17, EIF3A, IL21, GNAI3, PRKAA2, RTL3, GATA5, PRDM14, IGF2R,
DYRK1B, MAPK6, PKIG, RBBP5, SMYD1, CST3, SLC46A2, TTC33, IL12B, SECISBP2, SLC16A9, CTNNA3, GGACT, PPP2R2A, ST8SIA6, PABPC1, CYP4A11, UBXN1, PDE1C, PEX11B, TRPM2, RBL2, CCT8L2, LOXL2, KCNMB2,
TAF15, TNS4, PTHLH, CACNG2, ZNF846, UTP6, ASCC1, VPS41, WWC1, GCM1, GFRAL, ARFGEF1, NAA30, GEMIN7

Low expression (579):
C2CD4C TGIF2 MYCBP ARHGEF18 GPS1 GRN ELF1 TRAFD1 OR10P1 GJB4 IRAK1BP1 DR1 EDAR SLC5A2 WDR48 RNASE2 PKM CYC1 COMMD10 VPS18 ERN1 SNX12 CNOT1 KIF15 CORT
DNAJC10 C19orf53 MYNN FAM110A GRAMD1A ELF2 EHHADH GUK1 SYCE3 TLE3 ERC2 TRPT1 KLHL20 NTSR2 LLPH CERT1 VPS53 FAM180A TBCK RCHY1 TMEM38A TMEM183A LUC7L HRAS LRAT
SELENOW LRRC30 MRPL4 SLC4A1 KCNK18 KREMEN1 SSU72 TMEM219 GART CREB3 OR4Q3 ADAMTS18 KTI12 RAB11FIP4 GTF2H3 LACTB2 RNF121 TCTA FLAD1 LSG1 AIMP1 ATP6V1E1 CMTR1 ARL5C INCA1
TRIM39 LRRTM4 BTG2 GBP5 FBF1 TUBGCP6 RSPH3 VGLL2 PRPF18 PAFAH1B2 USE1 NHLRC2 IL4I1 SOX9 KEL SNRPB2 VTI1B PHLDA1 HERC1 PRR23A ACSL5 RAD54L2 OXSM C11orf96 KIF18A
FKBP3 PIAS4 EIF4E3 RPL19 THOC3 AGER SLC41A2 DOCK2 CDPF1 RGS14 CYTH2 RBM38 YDJC CYP46A1 TBC1D13 UCN3 EIF3L OTOS TSC2 FANK1 BRMS1L BAG2 LARS2 UCP1 AREL1
ZMYM1 CA4 C6orf141 SLC1A2 SLC15A1 WRNIP1 P4HA2 RAB11FIP3 PER1 MPDU1 RFX7 PHYHIPL UBALD2 LRRC41 ZNF410 KCNJ6 RBM34 PFKM MTFR1L CHMP6 RIMS4 LONP1 NEUROG1 ATP6V0D1 WDR4
TSPOAP1 USP4 AMFR PALM MARCHF6 CEP128 DCTN3 SMARCD3 NOB1 ZMYND11 RPH3AL ABHD16A MMP1 DAB1 CNKSR2 PCF11 ELP5 FAM135A EEA1 RTN1 ST18 ACTG1 GSTM3 TNR MANSC1
WDR5 DDX24 ERGIC1 ATXN7 ELL3 FOXO3 ISM1 SCP2D1 GPR50 R3HDM1 MTMR9 IRAK1 FLRT1 TBC1D2B ZNF2 GIPC1 SLC38A7 PNMA2 PSMA5 DNAJC15 GP1BB ARMC2 ZNF830 INTS6 VPS26A
ADGRG1 MRPL21 RNASEK SERBP1 SUPT5H NDEL1 MARS2 CAMSAP2 HSF2BP FBXO9 ARHGAP28 SCYL1 CWH43 SHPRH CIRSR AHRR DUSP19 ZNF281 PRPH MAMDC2 DCLRE1B SPRYD3 HBS1L METTL5 MEN1
BBS10 ANKS4B RBM11 RTL6 THPO LIF EXOC3L1 EIF5A FGF16 ARID1B GNAT2 SECTM1 EBI3 POLB SLC35D3 EIF2S1 IQCC TTC5 PHTF2 NEU4 KBTBD4 CMBL GUCY2D NEUROG2 MAT2A
FMO2 HSD3B7 MIS12 RIC8B MYO15A GAL3ST1 TP53BP2 MICAL2 TRIT1 TMED1 ELP2 ARHGAP21 LTK FBXL8 NANOS2 CNPY3 GOT1 NEIL1 SPRY2 SMG7 SLC35F5 TEPSIN BMP8A DYNLRB1 ARHGEF11
HCAR2 UBE2A SHROOM1 GABRB2 MRPL12 AGO3 AASDH TECR SPCS1 H2AC25 AGBL3 BACE2 NFU1 TMPRSS3 LRRC45 HS2ST1 KCNH3 PPM1A FRY MEA1 TSGA13 ZNF236 SUCO CST6 CD247
MYG1 DNAJB11 RPL13A HEY1 FAM110B SNCB ADAMTS7 CALML5 NOPCHAP1 GOLM2 ZNF804B PLIN5 ANTXR1 EIF3I EPN2 LIPG AIRIM FAM53A APOB DMTF1 PLPPR5 AQP5 CHAF1B HEATR1 TRIM32
RPTN CACNG1 N4BP1 FGD5 MEX3D ALPL APBB3 PCGF1 LPAR2 FZD7 SND1 CDCA2 ATAD1 ERCC1 UBQLN3 BZW1 ASB1 BTBD6 RBKS SLC25A21 PDCD1 ZNF180 DGKG TRAIP N4BP2L2
MRPS31 ADGRF4 SLC26A4 BLCAP PPP4R4 ATM METTL1 ARMCX2 CTPS1 SLC39A10 BTAF1 AQP8 PHF12 CXCR4 BOD1 USP16 ZDHHC4 PTPN5 ZP3 UBE2M SNAPC5 RPS21 SERPINA6 GPR62 FRMD8
SEC13 STX17 CIDEA PPP1R9A TRMT2A RASAL2 CCDC70 AKIRIN1 ATP11B GPC2 RAB31 SFXN2 UPB1 LHFPL4 CYSLTR2 P4HA1 IL1RN ZBTB14 BTN2A2 SLC28A3 KLK9 AIP EZR XPC WDR45B
RCE1 SENP2 DISC1 CDC42EP2 THAP2 SNTG2 ZNF407 DYM ERN2 CABIN1 TCF15 RPUSD1 AIRE UQCRC1 IL18BP SELENOT ATP5PD C1orf185 CLP1 SIM2 FOSL2 ZNF689 RNF167 PKIA ADIPOQ
LSM12 BTF3L4 FIBP BEX1 UPF1 PANK1 GLT6D1 SFXN3 MLYCD CAV3 INPPL1 MYL9 CGAS NUP88 MRPL58 SFI1 RNF180 BBS4 MAU2 LANCL2 PHF8 PYY ZHX1 SSBP1 ZNF799
ARHGAP4 CEP55 TOR2A SLC30A8 STC2 PIWIL2 ADAMTS15 FGF3 MYO9A HECW2 PIANP CEACAM20 ZNF143 UBE2Q2 ELFN2 CYP11A1 MIEF2 TBC1D8 RCOR2 SS18L2 PCSK1 ERCC5 TMEM120B UBE2K NIBAN1
CLDN5 PDXK IVNS1ABP KCNK7 LOC100505767 LRRC38 FGA EBP ACYP1 CYP2F1 FABP1 DVL1 NBEA ADGRG6 SWI5 TGM6 NEO1 GTF3C2 RAB3GAP1 CHL1 RNASEH2C PEX12 SEMA4A TMCO6 TXNDC5
INTS12 CPSF6 PLA2G1B PXMP2 CREBBP DBT PRICKLE2 CGREF1 NECTIN3 TTK REST MACROD1 AZIN1 ZNF416 UPK3BL1 OR52B2 FABP3 NELL2 AMMECR1L B3GALNT1 TMEM200A MFSD1 NPTX2 SPTLC1 STXBP2
EFCAB5 MACIR RPAP3 PLPP7 PPP1R11 AAAS MPV17L2 SNX7 PUSL1 MLLT3 CXXC4 ZBTB10 IBTK DCAF12 VDR ARG2 ERCC6L2 SIRT1 SASH1 NAB2 SFT2D1 WDSUB1 CTBS NEXN CPLX3
RFC2 RAC2 C1orf210 PRR12 ANAPC4 WDR26 MCPH1 STRAP SLF1 RARG SETD4 YWHAG HYCC1 GGPS1 CA9 RBM3 ECHDC1 STBD1 REG4 SMAD9 PPP1R37 SPRED1 ATP6V0B R3HDM2 C5orf34
SMPD4 C14orf93 ANAPC7 SAMD4B
